Gene set: anxa5
Organism: Homo sapiens
Source: Harmonizome dataset GeneRIF Biological Term Annotations
Set type: biological term
Association: gene-biological term associations from literature-supported statements describing functions of genes
Measurement: association by literature curation
annexin A5. The protein encoded by this gene belongs to the annexin family of calcium-dependent phospholipid binding proteins some of which have been implicated in membrane-related events along exocytotic and endocytotic pathways. Annexin 5 is a phospholipase A2 and protein kinase C inhibitory protein with calcium channel activity and a potential role in cellular signal transduction, inflammation, growth and differentiation. Annexin 5 has also been described as placental anticoagulant protein I, vascular anticoagulant-alpha, endonexin II, lipocortin V, placental protein 4 and anchorin CII. The gene spans 29 kb containing 13 exons, and encodes a single transcript of approximately 1.6 kb and a protein product with a molecular weight of about 35 kDa. [provided by RefSeq, Jul 2008] (NCBI Entrez Gene Database, 308)

Genes (5):
ANXA1, ANXA2, ANXA5, APOH, CFTR
